Organism: Rattus norvegicus
Source: Rat Genome Database disease ontology annotations
Evidence codes: ISO sequence orthology

Genes annotated directly (1):
- Scn2a (sodium voltage-gated channel alpha subunit 2): ISO from OMIM; ISO from ClinVar PMID:18414213

Disease: episodic ataxia type 9
An episodic ataxia that is characterized by onset of ataxic episodes in the first years of life that has material basis in heterozygous mutation in the SCN2A gene on chromosome 2q23.
Identifier: DOID:0060965
Synonyms: EA9
Parent terms: is a autosomal dominant disease; is a episodic ataxia
